Organism: Homo sapiens
Source: Harmonizome dataset HPO Gene-Disease Associations
Set type: phenotype
Association: gene-phenotype associations by mapping disease genes to disease phenotypes
Measurement: association by data aggregation

Genes (12):
ALDOB EDNRA ETFA ETFB ETFDH FSHR GLA HMBS LPL MGME1 SLC7A7 TNF

Set: nausea
A sensation of unease in the stomach together with an urge to vomit. (Human Phenotype Ontology, HP_0002018)
Link: http://compbio.charite.de/hpoweb/showterm?id=HP:0002018
